Organism: Mus musculus
Source: Enrichr library TargetScan microRNA 2017
Set type: predicted targets of a microRNA
Resource: http://www.targetscan.org/

Genes (1612):
Akap5, Cenpp, Timm17b, Xkr5, Bahcc1, Dlx3, Tpm3, Wtap, Sbk1, Stk4, Arrdc4, Pcdhb3, C11ORF95, Adra2a, P4htm, Prkag3, Gzf1, Itpkc, Iqsec1, Sms, Bcam, Setdb1, Popdc1, Akt3, Dpy19l3,
Hipk2, Hand1, Ano5, Mmp24, Tysnd1, Sv2a, Qpctl, Agfg1, Rbm12b1, Dnajc10, Zfp592, Zer1, Rnf180, Gipc3, Osbpl6, Megf9, Mchr1, Lrrc8b, Ulk2, Gys2, Vwa5a, Fzd3, Arid1a, Crnn, Tfam,
Spry3, Dnajc25, Pgm2l1, Gngt2, Arhgef39, Mfap3l, Dyrk2, Sdc3, Xdh, Frmd6, Igsf1, Kcnip3, Dach2, Mcur1, P2rx1, Tenm1, St8sia2, Tspan10, Slc25a42, Uhmk1, Pcsk9, Arid3b, Acer2, Stk35, Ube2j1,
Coq8b, Snx19, Sdc1, Pikfyve, Npy1r, Tfdp2, Stk32c, Mapkapk2, Tmem65, Cln3, Mrps6, Tmem236, Esrrg, Cep97, Amotl1, Adamts17, Gripap1, Mettl16, Mysm1, Maml2, Zc3h7b, KIF4A, Tnpo1, Dmrtb1, Sh3pxd2b,
Thumpd1, Tanc2, Yju2b, ZNF180, Lect2, Cped1, Abcg5, Rgmb, Ormdl1, Il36rn, Tgm4, Olr1, Mfap3, Nipa1, Coq7, TTC30A, Adora3, Bcl6b, Klf12, Sox1, Ppm1f, Vezf1, Lrrtm2, Wars1, Vash1,
Nr4a2, Pafah1b2, Egflam, Il17a, Mycbp2, Lingo4, Reck, Gpt2, Mblac2, Marf1, Ccser2, Serpinb8, Pld1, Rps27, Srxn1, Pdgfrb, Ankrd52, Kcns1, Tor1aip2, C9ORF3, Hoxd3, Krt4, Lrrc26, Cntnap2, Prph,
H1f10, Slc25a5, Atg4a, C5ar2, Rsad2, KRTAP9-9, Frzb, Aff2, Fstl4, Tnks, Phtf2, Mapre1, Extl3, Cyp27b1, Etfb, Ptp4a1, Ifngr1, Slit1, Sec14l2, Fuca1, Mafg, Krtap26-1, Tspyl1, Cyld, Zfx,
Ap1b1, Afg2b, Slc25a4, Lmtk3, Lypd6, Adcyap1, Vapa, Ppp1r9a, Ephb2, Lnx2, Zhx3, Parp6, Smim15, Arhgap39, Egr3, Appbp2, Palld, Fbxo36, Pfdn2, ZNF581, Calhm2, Ncam1, Reep3, E2f6, Efnb2,
Fzd10, Lrit2, Slc7a2, Nlrc3, Nras, Mical3, Nptx1, C5ORF56, Ankrd13b, Mrfap1, Gosr2, Ano10, Cntf, Cpxcr1, Rab40c, Sntb2, Lrrc52, Zscan2, Tbcc, Phf8, Gnl3l, Arhgap36, Dcaf10, Ttc39c, Dok7,
Ero1b, Maml3, Prom1, Rtel1, Khnyn, Hspa12a, Shroom4, Smad2, Luc7l2, Slc35e1, Stx16, Minar1, Shroom3, Cbfb, Ppm1l, BTN3A2, Zranb1, Mccc2, Agtr2, Gcfc2, Abcd2, Ypel2, Sobp, Oxgr1, Mtx3,
Celf2, Dlg2, Arap3, Gstcd, Pax6, Fech, Fancf, Pdxk, Nts, Stx5a, Lypd3, KIAA0040, C1qtnf6, Swap70, Lpgat1, Hk3, Cbfa2t2, Hemk1, Igf2bp3, Chid1, Arhgef17, Prok2, Syngr1, Hs3st3a1, Tsc1,
Zmynd11, Ccdc50, Plxna2, Emcn, Denr, Rbm20, Samd5, Prkcb, Ush1c, Cnksr3, Npl, Angptl2, Zfp202, Snx18, Flt4, Col11a2, Snrk, Nrk, Ece1, Zfp322a, Nusap1, Syde1, Mmab, Lim2, Mpped2,
Zdhhc1, Gcc2, Ldlr, Islr, Prdm2, Prkd2, Pkd2, Ankrd12, Tns1, Arhgap42, Lims1, CCL4L1, Gpbp1, Fubp1, Wwc2, Ncan, Slc25a3, Iqcj, Agps, Arl2bp, Dek, Lmo3, Lsmem2, Yes1, Gnptab, Opcml,
Stra6, Pak6, Disc1, Dnhd1, Th, Bivm, Adcy3, Plcb3, Gpx5, Phc3, Homer2, Nt5m, Nup133, Adcy5, Loxl3, Tbc1d2b, Usp39, Peg3, Dock3, Anxa3, Man2a2, St6galnac2, Rap2a, Scly, Pggt1b,
Obscn, Arid5b, C4ORF45, Capn15, Entpd1, Cib2, Slc24a4, Mtmr7, Rab23, Sh3tc2, Surf4, Adrb3, Nfya, Arpp21, Ankrd34b, Unc13b, Slc35a2, Fam20a, Fam167a, Tmem120b, Insr, Kdg4, Cyp4x1, Atg5, Dhx8,
Slc36a4, Zic5, Hspa2, Ppp2r2c, Pard3b, Rps6ka6, Arhgap31, Zbtb5, Metrnl, Morc4, Zfp507, Gjb4, Fyb1, Rab11fip2, Ss18l1, Tent4b, Aatk, C10ORF62, Dna2, Grin2b, Fate1, Slc5a3, Hdx, Rabl3, Slc6a19,
Hoxa3, Vps26b, Slc45a3, Map3k13, Snx5, Cxcl13, Zgpat, Eml6, Arhgap32, Tmem123, Qrsl1, Dele1, Ak2, Kpna4, Atp2b3, Tardbp, Dicer1, Sdhaf1, Hsd11b1, Sfpq, Usp12, Nhlrc4, Rad51d, Arhgef18, Ids,
Pik3r1, Slc2a12, Mrpl17, Cfap44, Mfrp, Dmc1, Cul4b, Smurf1, Stam, Ikzf3, Zfp385b, Ccnd1, C21ORF62, Pcnx3, Dipk1a, Marcks, Rab1a, Prkce, Rbm15b, Aida, Dcbld2, Rab39b, Tbc1d14, Pds5a, Tmem215,
LGALS9C, Kif21b, Psd4, Slc15a1, Zbtb44, Zbtb40, Nacc2, Aldh5a1, Dtx3l, ZNF282, Cyb561, Tspan7, Npm3, Dnajc14, Vps39, C12ORF54, Pde5a, Vsig10, Slc32a1, Tpx2, Ccl22, Fxyd5, Smc1a, C1qtnf3, Sypl2,
Isy1, Ap3s2, Ms4a7, Hmces, Gmnc, Parva, Ppm1e, Nfam1, Pradc1, Slitrk4, Dcx, Ubn2, Stac2, Ube2q2, Dnajc18, Fam163a, Lasp1, Dnmt3a, C19ORF47, Gabra3, Ubr7, Npnt, Ablim1, Tm2d1, Clec16a,
Ern1, Fxn, Capns1, ZNF566, Rspo2, Nos1ap, Piezo1, Kcnc1, Synpo2, Lgi3, Crk, Oprm1, Psme3ip1, Cnn2, Fto, Pde7b, Kcnq1, Foxp4, Hjv, CES2, Gnl1, C8ORF82, Myf6, C2ORF72, Epb41l4b,
Hmbox1, Adarb2, Rubcn, Cpa3, Gfra1, Hps3, Got1, C18ORF32, Rab3b, Zbtb39, Ebi3, Slc45a2, Card6, Wnt7b, Copz1, Ice2, Ddx6, Enpp4, Arnt, Scmh1, Cacna1e, Hsbp1l1, Bicral, Ctns, Nkiras1,
Pdk3, Ccl4, Cpne3, Slc43a1, Kif3b, Vipr1, Csrnp1, Itsn2, Ppil2, Pxmp4, Dcun1d1, HLA-DQA2, Dck, Hk2, Ppp1r2, Cdon, DCAF16, Eef2, Dnaja2, Foxo1, Lpp, Bcl2l14, Pex12, Hif1an, Slc26a9,
Vamp4, Ccdc92, Lamp2, Gle1, Nacc1, Pin4, Cst9, Dctn5, Abcd3, Prxl2b, Rps6ka3, Kansl1l, Shisa6, Ark2c, Srl, Slc19a2, Septin8, Clybl, Hpca, Pdpr, Prkaa1, Skil, Iqce, Ascc3, Rnf185,
Nkx3-1, Myo1e, Sorl1, Dnajb11, Tslp, Ndst1, Rflnb, Syt1, Ahctf1, Pum2, Sult4a1, Helz, Cdk10, Tnpo3, Dab2, Ncdn, Fbln5, Abcc9, Gns, Cdca7l, Wbp1l, Zfp3, Adk, Epm2aip1, Fbxo41,
Gjb1, Timm10b, Adap1, Spag16, Skp1, Slc25a25, U2surp, Pbrm1, Dhcr7, Sbspon, Tgfbr3, C6ORF223, Podnl1, Snx30, Tnfaip1, Pde3b, Il17ra, Pithd1, Apbb2, Trim25, Tnfrsf21, Pdk2, Rims1, Rpl7l1, Calu,
Wdfy1, Cyyr1, Pus7l, Arl5a, Kcnn3, Dclk1, Ccdc47, Chst7, Uba6, C16ORF62, Sox7, Erbb4, Wdfy3, Slc26a11, Cldn19, Nudt16, Csmd2, Ntm, Cplx1, Tec, Nr4a3, Luzp1, C11ORF57, Ints6, Hs2st1, Esrp2,
Kdm2b, Kidins220, Entrep2, Grpel2, Unc5a, Csf1, Rph3a, Atpaf2, Xpnpep2, Calb2, Mmp15, Grap, Cdc27, Dusp6, Trp53i11, Wwox, Chrna2, Ak5, Lnp1, Bmpr1a, Gtf2h5, Nptxr, Ndufc2, KIAA0825, Klhl42,
Plekhf2, Cdh5, Slc23a1, Fcmr, Gabre, Grip2, Hmgn5, Efr3a, Spag9, Pcsk5, Cmc1, Btg1, Ralgapa2, Zdhhc3, Dnph1, C5ORF47, Fzd6, Dapp1, Plekhh2, Skic3, Pygo2, Plod3, Ncs1, Ppip5k2, Ubqlnl,
Rhbdl2, Atpaf1, Elovl7, Nek2, CCL4L2, Mob3c, Samd4, Mbd2, Aifm1, Srsf2, Tspan13, Pak1, Wasf2, Sestd1, Map3k2, Csnk1d, Hoxb9, Krtap5-2, Sptlc2, Creb3l2, Golm2, Zcchc24, Slc22a3, Sulf1, Poldip3,
Slc12a4, Tnrc6b, Gk5, C3ORF18, Pgf, Ptgfr, Slc26a2, Magea5, Scara5, Kdm4c, Eif4e3, Stk32b, Tia1, Capn11, Igsf3, Ptpre, Tspyl5, Brwd1, Vapb, AW554918, Camk2d, Aif1l, Irs1, Rnf14, Mtfr1l, C10ORF55,
Foxred2, Ldah, Tbc1d8b, Nisch, Teddm1a, Rab25, Cyb5d2, Setd7, Amer1, Erc2, Neil1, Tcaf1, Ssr1, Slc1a4, Mid2, Kncn, Azi2, Bloc1s6, Ksr2, Kin, Pde9a, Gopc, Mdm4, Atad2, Reep1,
Tspan9, Mbd1, Drd5, Lbr, Prdm12, Med9, P2rx6, Ciart, Pi4kb, Cabp7, Tspan18, Armc10, Rft1, Pgr, Tet3, Jcad, Traf3, Chad, Slc16a3, St8sia3, Adamts5, Micu3, Lgals9, Dram1, Shb,
Sla, Gnao1, Btg4, Trpc3, C9ORF47, Eya1, C10ORF88, Ddx3x, Homez, Traf5, Ptk2b, Cdk5r1, Mgat1, Nbl1, Irs2, COMMD3-BMI1, Carm1, Mcm9, Nmt2, Chd2, Rtp1, Rasal2, Zfp654, Atp1a2, C3ORF62,
Lca5l, Mlec, Pdxp, Lrrc10b, St6gal1, Usp5, Cwc27, Synj2, Wdfy4, Tln2, Cryaa, Slc2a10, Tmem144, Hdac9, Nsd3, Ctcfl, Slitrk1, Paqr7, Trim41, Adgrg2, Ap1s2, Arl13b, Lmod1, Adamts15, Pea15a,
PRR34, Foxo3, Ablim2, Dennd1b, Sec22c, Srpk1, Pdpk1, Cdc42se2, Gtf3c5, Mef2d, Lrrtm3, C3ORF70, C17ORF75, Kbtbd3, Naa16, Dnah6, Apba1, Gda, Slc25a16, Cldn12, Tmem81, Tsc22d3, Fam98a, Scn3b, Wdr26, Podxl,
Frs2, Mkln1, Cpsf6, Rnf150, Coq5, Tagln2, Ubxn2b, B3galnt2, Slc6a1, Kdelr1, Dnajb3, Esr1, Tmem260, Zbtb33, Cbx5, Wnt5a, Prrg2, Abhd13, Tnfrsf19, Scamp1, Slc22a5, Fzd4, Csgalnact2, Gys1, Kcnc3,
Wdr4, Rere, Vti1a, Pgap3, Unc5d, Mapkapk3, Naaladl2, Cspp1, Tial1, Tnni1, C1ORF27, Mcc, Dcun1d4, Chordc1, Mesd, Hic2, B4galnt4, Abat, Zfp445, Atrn, C15ORF38-AP3S2, Urb1, Setdb2, Vgll3, Glrx5,
Phip, Slc24a2, Dmac1, Rabep1, Sp7, Tiparp, Cavin1, Trmt10b, Ralgapa1, Ndufv3, Ppm1a, Plcg2, Bag5, Zfp346, Ddhd1, Fkbp4, Bhlhb9, Nfia, Lad1, Zbtb7c, Icosl, Raph1, Slc35c1, Igdcc4, Fbxo32,
Matn1, Pklr, Wdr64, Hal, Wnt5b, S100pbp, Gpr107, Gtpbp1, Kl, Mthfr, Stxbp5, ZFY, Duox2, Lss, Clcn7, Slc11a2, Xylt1, Eno1, Atg13, Dmxl2, Grin2a, Mxra7, Ext2, Sorbs1, Kdsr,
Slc4a7, Trim9, ZNF671, Hoxd9, Wscd1, Cdh2, Cd244a, Bcl2l11, Sap18, Zgrf1, Cul4a, Ppp4r1, Ccdc85c, Rab17, Ncoa1, Kctd16, Gtse1, Nf2, Zfp185, Klf8, Csrnp3, Zfp740, Vps4a, Ca1, Fbxl18,
Pmm1, Hydin, Trp53i13, Lmo4, Tmed7, Nrsn1, Efcab12, Jph2, Sars2, Ptpn14, Mmgt1, Cars1, Pde1b, Foxd2, Atxn7l3b, Tnfaip6, Igf2bp1, Fry, Pax3, Plekhb2, Rnf8, Vcl, Ptprd, Atxn3, Cacnb4,
Wasf3, Atp1b2, Itpripl2, Septin2, Nr2c2, Tfcp2l1, Smc2, OPRPN, Ccdc33, Exoc4, Mgst3, Sirpa, HTN3, Cdk4, Stk38, Sox10, Nfx1, Cdip1, Strn, Naa50, Caml, Pdlim4, Bend4, Prom2, Kbtbd13,
Oser1, Dnal1, C5ORF22, Plcb2, Ptgs1, Tmem222, Tatdn2, Vwde, Sstr1, Dclk2, Fam171b, Bmp2k, Dnajc6, Slc49a4, Lsm3, Trpm8, Prr15l, Sall4, Slc16a1, Foxl2, Spry4, Etv6, Ctsc, Phactr2, Rab10,
Efr3b, Slco2b1, AU040320, Cdk19, Prkcg, Stimate, Kcnab1, Shc2, Slc7a8, Dgcr8, Grik3, Oaf, Acvr1c, Gnb1l, ZNF831, Tmem235, Fut9, Nccrp1, Lrit1, Bahd1, Naa25, Mamld1, Chd5, Nkpd1, Sarm1,
Paip2b, Tbc1d8, Stxbp1, Pkp2, Nod2, Fras1, Krt32, Aif1, Rprd1a, Thy1, Ago1, Rhpn1, Smad3, Rnf145, Ypel5, Pakap, Cd74, Cdk6, Grsf1, Cd28, Atp6v0a1, Nt5dc3, Zfp704, Asphd2, Sox6,
Gprc5c, Vav2, Spin4, Rabl2, Tet1, Pdia3, Kcnj4, C1ORF226, Hibadh, Stard3nl, Scara3, Samd7, Dync1li2, Klhl22, Tmem109, Lbx1, Rbpjl, Vgll4, Ttc28, Slc4a4, Slc35f6, Cpped1, Atp6v0d1, Or9q1, Spmip8,
Zfp106, Ptp4a2, Zscan30, Klhdc10, Hipk1, Ehhadh, Ipo9, Otx2, Lmbr1, Npas3, Slc6a6, Ap2b1, Rbmxl2, Ppt1, Gxylt2, Prima1, Angptl1, Tmem151a, Ythdc2, Rnaseh2c, Slc4a10, Nek1, Emp2, Septin11, Cd84,
Ctdsp2, Ccdc93, Pla2g4e, Arhgap27, Glis3, Slc10a2, Prox1, Ankfy1, Lmo2, IFNW1, Elmod3, Kdm5b, Mdk, Hpx, Klhl18, Ccdc7a, Pxdc1, Aebp2, Chdh, Nrg1, Rasd2, C17ORF49, Mtch2, Kcnip1, Nudt15,
B3glct, Tbc1d22a, Man1a2, Sox13, Ms4a4a, Cdcp2, Bmi1, Pbx1, Spata6l, Rwdd4a, Pcmtd1, Myo6, Lzts1, Ermp1, B3gat1, Spock2, Ppp1r12b, Irf5, Unc13a, Bace1, Bhlhe41, Igf1, Zic1, Kcnq3, Nfatc3,
C6ORF89, Bnc2, Rngtt, Id3, Fmnl2, Ophn1, Tfap2b, Zpbp2, Ccdc88a, Dpp10, Armc7, Ublcp1, Actr3, Zfp516, C6ORF120, Phf24, Hcar1, Zbtb38, Cavin4, Lin52, Ildr2, Supt3, Wdcp, Peli2, CETP,
Itga7, TRL-AAG2-3, Plekhg5, Slc25a19, Usp8, Apbb3, Krtap19-3, Itgb3, Hhla1, Mctp2, Crip2, Tmprss11b, Gucd1, Zbtb4, Tmprss12, Sp110, Siah3, Rab11fip4, Ddx4, Runx3, Arhgef10, Slc8a2, Glis2, Pcsk7, Rarres1,
Elf4, Src, ZNF585B, Kctd7, Cc2d1b, Sec14l1, Crtc1, Ttc7, Pde4d, Pnn, Tusc3, Gch1, Cd93, Pcsk6, Cdk12, Otud4, Gabra4, Col12a1, Ddit4l, Atp2a3, Errfi1, Eif5a, Ptprg, Usp31, Stn1,
Pde4a, Lysmd3, Hip1, Ctif, Cers2, Kndc1, Pcbp2, Snx13, Pofut1, Cfap97, Ngef, Calcb, Ccny, Ntan1, Tgfb2, Hnrnpdl, Ube2k, Vangl2, Mrpl35, Slc38a10, Tom1, Lysmd4, Alg13, Prkg2, Dio2,
Calhm3, Daam2, Grm5, Rnf169, Ect2, Rufy4, C15ORF62, Mettl8, Mtr, Itprid1, Dusp21, Sp1, Jam3, Ube3b, Bmf, Hmgcl, Rassf2, Ankrd34a, Btbd7, Susd2, Zbtb6, Atosb, Fam193a, Cftr, Fgf1,
Paqr8, Prkg1, Srgap3, Fbxo45, Lmod3, Adam11, Dlgap2, Phyhip, Pex3, Ranbp10, St6galnac3, Bin3, Pafah1b1, Ccdc22, Zfp629, Hnrnpf, Neto1, Crkl, CNTNAP5, Sema3g, Lhfpl2, Aak1, Rgs6, Nsl1, Osbpl5,
Bak1, Pitpnm3, Prkca, Wbp2, Kif1b, Nalcn, Rho, Lrat, She, Tmem63a, Pygl, Plxna1, Cd276, Sftpb, Fshb, Zc3h6, Pir, Ntn1, Cadm2, Cdr2, RABL2B, Arhgap26, Sec63, Wwc1, Zfp579,
Phlda1, Nrip3, Spryd4, Gigyf1, Mtss2, Tent4a, Ipo7, Mbp, Bgn, Dnah8, Il17re, Ptger4, Celf5, B3gnt7, Fcer1g, Kng1, Tprn, URGCP-MRPS24, Cgnl1, Arhgap30, Serpina10, Nr3c1, Fam120c, Cnep1r1, Sec23a,
Sfmbt2, Slc38a3, Mrps24, Psmf1, Cog5, Itga3, Rock1, Rab36, Adamts3, Mmachc, Lpin1, Hnrnpu, Amdhd1, Cxcl12, Rbm14, Prelp, Lrrc55, Scd1, Rnf141, Septin6, Nr2c1, Tlcd5, Gpr158, Muc20, Gpr180,
Adarb1, Lamc3, Rasgrf1, Bcl11b, Tmem52b, Pla2g6, Srek1ip1, Tmem225, Ubtd2, Otud1, Hoxb13, Plpbp, ZNF469, Erc1, Katnal1, Bcat1, Tmprss3, Grem1, C22ORF15, Ccbe1, Ccdc82, Ankrd33b, Spon1, Pttg1ip, Tacc1,
Satb2, Supt5, Zscan25, Neurl1b, Cry2, Marchf5, Begain, Kcnk10, Srsf1, Wnt2b, Reps2, Zxda, Zup1, Dnajb4, Igsf5, Ocstamp, Pgbd5, Tnfrsf9, Wasl, Plpp2, Krtap13-1, Epha10, Slc39a14, Cenpa, Klhl5,
Nmnat2, Jph3, Itga2, Hrh4, Net1, Dcaf7, Eif5, Unc5c, Hmgn2, Anks1b, Aqp4, Timeless, Hepacam, Smcr8, Lonrf1, Cpsf7, Tex19.1, Gab2, Fads1, Gas7, Pef1, Zfp277, Tceal9, Pclo, Clec4g,
Thsd4, Slc36a1, Plxna4, Dag1, Mfap4, Acvr1b, Parm1, Mdga1, Abl2, Fam161a, Insyn2b, Eif4g2, Cdhr1, Pcmtd2, Vstm4, Mmp16, Lmx1a, Gdap2, Ky, Usp2, Tnfsf15, Tet2, Homer1, Foxk1, Irf1,
Tnfsf14, Faap100, Tox2, Ncoa7, Kcnma1, Mrps18b, C5ORF38, Rcan2, Larp1b, Hccs, Atf7, Ppp3r2, HLA-DQA1, Pip4k2a, Prr29, Gli3, Ndst3, Pck2, Cryzl1, Trmt9b, Zmiz2, Htra2, Rspo1, Cggbp1, Zkscan8,
Sod2, Srgap1, Rcor1, Incenp, Rims3, Tusc1, Frem2, Arid1b

Set: mmu-miR-465c-3p
